Organism: Homo sapiens
Source: miEAA, miRTarBase mature

microRNAs (31):
- hsa-miR-7111-3p
- hsa-miR-503-5p
- hsa-let-7e-5p
- hsa-miR-574-3p
- hsa-miR-377-3p
- hsa-miR-539-3p
- hsa-miR-485-3p
- hsa-miR-6881-3p
- hsa-miR-99a-3p
- hsa-miR-92a-3p
- hsa-miR-6072
- hsa-miR-381-3p
- hsa-miR-877-3p
- hsa-miR-199a-5p
- hsa-miR-544a
- hsa-miR-6891-3p
- hsa-miR-1236-3p
- hsa-miR-195-3p
- hsa-miR-4326
- hsa-miR-6758-3p
- hsa-miR-6780a-3p
- hsa-miR-543
- hsa-miR-484
- hsa-miR-376a-5p
- hsa-miR-382-5p
- hsa-miR-16-5p
- hsa-miR-615-3p
- hsa-miR-106b-5p
- hsa-miR-1-3p
- hsa-miR-487a-3p
- hsa-miR-155-5p

microRNA set: CLTC
